GO term: positive regulation of asexual sporulation resulting in formation of a cellular spore
Species: Candida albicans SC5314
Database: Gene Ontology annotations
Description: Any process that activates, maintains or increases the frequency, rate or extent of the formation of a cellular spore derived from the products of mitosis.
Identifier: GO:0043945
Parent terms: is a regulation of asexual sporulation resulting in formation of a cellular spore; is a positive regulation of sporulation resulting in formation of a cellular spore; is a positive regulation of asexual reproduction
Regulates: positively regulates asexual sporulation resulting in formation of a cellular spore
Aspect: biological process
Evidence codes: IMP mutant phenotype

Genes annotated directly (1):
- RME1 (Rme1p): acts upstream of or within, IMP PMID:33277479
